# spadix

Organism: Homo sapiens
Source: Harmonizome dataset TISSUES Text-mining Tissue Protein Expression Evidence Scores
Set type: tissue
Association: protein-tissue associations from automated text-mining of biomedical literature
Measurement: association by text-mining

A floral spike with a fleshy or succulent axis usually enclosed in a spathe. (BRENDA Tissue and Enzyme Source Ontology, BTO_0001269)

Genes (16):
SEPTIN3 FLAD1 KHDRBS3 PGD PPA1 PFKM UCP1 MDH2 MDH1 PAPSS1 MATK TPM3 PCK2 PCK1 ALLC G6PD
